Organism: Danio rerio
Source: Alliance of Genome Resources curated wild-type expression
Aspect: zebrafish anatomy

Genes expressed here (12):
- arr3b (arrestin 3b, retinal (X-arrestin)): (Larval:Day 4, RNA-seq) PMID:39531499
- cxxc1b (CXXC finger protein 1b): (Adult, RT-PCR) PMID:34613771
- gnat2 (G protein subunit alpha transducin 2): (Adult, RT-PCR) PMID:34613771
- grk1b (G protein-coupled receptor kinase 1 b): (Adult, immunohistochemistry) PMID:33385424
- grk7a (G protein-coupled receptor kinase 7a): (Adult, immunohistochemistry) PMID:33385424
- grk7b (G protein-coupled receptor kinase 7b): (Adult, immunohistochemistry) PMID:33385424
- grm6b (glutamate metabotropic receptor 6b): (Adult, RNA in situ) PMID:39475940
- rcvrn3 (recoverin 3): (Adult, immunohistochemistry) PMID:33385424
- samd7 (sterile alpha motif domain containing 7): (Larval:Day 4, RNA-seq) PMID:39531499
- six6b (SIX homeobox 6b): (Adult, RT-PCR) PMID:34613771
- six7 (SIX homeobox 7): (Adult, RT-PCR) PMID:34613771
- thrb (thyroid hormone receptor beta): (Adult, RT-PCR) PMID:34613771

Structure: long double cone cell
Retinal cone cell with a long outer segment that form pairs with the short double cone cell as part of the retinal cone mosaic pattern.   The long double cone cell is positioned immediately adjacent to the long single cone cell and is sensitive to red light.  The double cone cells have membrane projections at the level of the lobed nucleus.
Identifier: ZFA:0005945
Synonyms: red-sensitive cone cell
Parent terms: is a retinal cone cell
